anaplastic thyroid carcinoma
Xenopus tropicalis, Alliance of Genome Resources disease annotations

A thyroid gland carcinoma that is composed of undifferentiated cells.

Identifier: DOID:0080522
Synonyms: anaplastic thyroid cancer; anaplastic thyroid cancers; anaplastic thyroid carcinomas; thyroid gland anaplastic carcinoma; thyroid gland undifferentiated (anaplastic) carcinoma
Parent terms: is a thyroid gland carcinoma
Evidence codes: IEA electronic annotation

Associated genes (1):
- cbx7 (chromobox 7): marker via orthology, IEA based on CBX7 (Hsa)
